Organism: Homo sapiens
Source: ChEA3 tissue library, skin
Content: genes co-expressed with the factor in samples of this tissue

Co-expressed genes (300):
RCOR2, FAM131B, ZNF423, CBX2, SALL2, CAMKV, MAGEL2, CRMP1, DBN1, PDZD4, TCF3, ITM2C, ZMYM3, TUBB2B, EHMT2, CENPVL1, RP11-141O19.1, KCNQ2, IGF2BP1, LLGL1, CRABP1, MYH10, CCDC177, MEX3A, SEPHS1,
FAM171A2, FGFBP3, NKAIN1, TRIM28, SPINDOC, NIPSNAP1, PHF21B, CBS, SMO, ZBTB12, FIGNL2, SALL4, IGFBPL1, RHBDL3, LIN28B, ZSCAN1, ADD2, TMEM121B, MAPK8IP1, MARCKSL1, DPYSL3, SHD, NLGN3, SNRPN, BRSK2,
CARM1, WSCD1, SEPTIN3, TRIM71, CARHSP1, SCAMP5, KIF5C, BRSK1, ZIC3, DLG4, CACNG7, GAL3ST3, RAB15, VRTN, LPCAT1, LRRN1, PATZ1, KLHL23, ZDHHC22, TMEM151B, SNAI3, SMARCB1, PDE9A, USP44, RIMS4,
SMARCD1, TMEM132B, KLHDC3, TAFA4, CTB-50L17.10, LIN28A, KIF1A, NXPH1, GABRA5, NXPH2, PRMT1, NUDT10, PROM1, CRYGEP, CALB1, HS6ST1, SYT6, TENM3, CRIPTO, MAGED4B, BCL9, LRIG1, ZDHHC19, CACNG5, DNMT3B,
KIRREL2, GRAMD1A, ENTREP2, PHC1, CHST10, CTXN1, OTX2, SYNGAP1, GALNT17, ALPL, IGDCC3, TRIM24, PHC1P1, B4GALNT4, NME4, EFNA2, FGFR1, CECR2, AMBP, CRIP3, BTBD17, ZIC5, PLPPR3, TMEFF1, MSANTD3-TMEFF1,
LRRC3B, NMRK2, ARVCF, TOX3, HRH3, ARID3B, KDM1A, GPC4, ZSCAN10, YBX2, MTA1, ZIC2, UNC5D, PALM3, LAPTM4B, ADCY5, PODXL2, L1TD1, CELSR3, GPR19, RBPMS2, ACVR2B, BEND4, NECTIN2, NR6A1,
PURG, PNMA3, COL2A1, LRRC4B, SOX3, CNMD, COL26A1, CTD-2561J22.2, MSH2, ADAMTS7, PPM1E, IL17RD, PEG10, CENPV, SOX2, SYT1, KLKB1, C16orf96, RP1-302G2.5, UNC13A, PTOV1, ENHO, PODXL, JPH3, NES,
EFNB3, KLHDC7A, NLGN4X, RBM38, SYT3, MSI1, OGDHL, JPH4, ZNF48, SCN4A, SLC7A3, PLCH1, PELP1, GTF2IP4, TTBK1, SPATC1L, CCDC92B, N4BP3, DTX3, TMEM178B, BOD1, TUBB3, GDF3, DKKL1, CHAF1A,
MSX2P1, NRXN2, PTPRD, PGAM1, ANKRD24, BNIP3P9, NACC1, TMEM198, SSBP3, SPSB4, CNTNAP2, FXYD6, CD276, MYCN, PBX2, GAP43, PROKR1, HIC2, ADGRL2, RP11-554D14.2, CLDN6, SMARCA4, ADCYAP1R1, IGFBP2, LL0XNC01-16G2.1,
DAG1, TKT, LMNB1, RP11-364B14.3, ABL1, GET1P1, C19orf84, CCAR2, RAC3, ZFP42, DPYSL4, SEMA5B, HIP1, GABRB3, NYAP1, PSIP1, DCAF15, CHST4, ORC1, GRID2, GLDC, PGD, MEGF8, MCRIP2P1, HES3,
ANOS1, GNA12, PKDCC, TUNAR, CALM3, PPP2R1A, PLCG1, UGP2, BAHD1, GLYR1, GFPT2, GDF1, STRN4, IGF2BP3, MFGE8, KLHL25, MPP2, KCNH2, IGLON5, NASP, PRR36, BAG6, ITLN2, C13orf42, GRIK5,
LRFN2, TMSB15A, TAF6, PDYN, DNAJB5, PRSS44P, VASH2, PRM1, ILF3, FBXL19, CRB2, AASS, GPR20, SNRPA, UCMA, LINGO1, DCHS1, PVALB, ZNF496, VAT1L, CRISPLD1, NECAB2, DBNDD1, FGFR4, KHSRP

Transcription factor: TEAD2 (TEA domain transcription factor 2)
